Organism: Homo sapiens
Source: DSigDB
Evidence: ChEMBL activity

Targets (1):
- ATAD5 (ATPase family AAA domain containing 5): Potency 20596.2 nM

Compound: rockout
